abnormal inner ear canal morphology
Mus musculus, Mouse Genome Informatics, Mammalian Phenotype annotations of single-gene genotypes

any structural anomaly of the tubular ducts of the inner ear

Identifier: MP:0002729
Synonyms: abnormal canals
Parent terms: is a abnormal inner ear morphology
Child terms with annotated genes: abnormal semicircular canal morphology (72); abnormal inner ear canal fusion (3); abnormal Rosenthal canal morphology (4)

Genes whose perturbation gives this phenotype (7):
- Fgf10 (fibroblast growth factor 10): Fgf10<tm1Wss>/Fgf10<tm1Wss> PMID:12761848
- Zeb1 (zinc finger E-box binding homeobox 1): Zeb1<Tw>/Zeb1<+> PMID:13539273
- cosa: cosa/cosa PMID:11769544
- Six1 (sine oculis-related homeobox 1): Six1<Cwe>/Six1<Cwe> PMID:19389353
- Nfix (nuclear factor I/X): Nfix<tm1.1Rmg>/Nfix<tm1.1Rmg> PMID:18477394
- Kcnq1 (potassium voltage-gated channel, subfamily Q, member 1): Kcnq1<tm1Kpfe>/Kcnq1<tm1Kpfe> PMID:11226272
- Kmt2d (lysine (K)-specific methyltransferase 2D): Kmt2d<Gt(RRT024)Byg>/Kmt2d<+> PMID:25273096

Further genes annotated to more specific terms (71):
- H13 (histocompatibility 13)
- Lmx1a (LIM homeobox transcription factor 1 alpha)
- Fgf3 (fibroblast growth factor 3)
- Fign (fidgetin)
- Kcne1 (potassium voltage-gated channel, Isk-related subfamily, member 1)
- Mcoln3 (mucolipin 3)
- sy (shaker-with-syndactylism deletion region)
- rg
- Sox2 (SRY (sex determining region Y)-box 2)
- Cm (coloboma deletion region)
- Pv (pivoter)
- Shh (sonic hedgehog signaling molecule)
- Tbx1 (T-box 1)
- Efnb2 (ephrin B2)
- Bmp7 (bone morphogenetic protein 7)
- Tgfb2 (transforming growth factor, beta 2)
- Otx1 (orthodenticle homeobox 1)
- Cmah (cytidine monophospho-N-acetylneuraminic acid hydroxylase)
- Gbx2 (gastrulation brain homeobox 2)
- Myo6 (myosin VI)
- Gy (gyro deletion region)
- Psph (phosphoserine phosphatase)
- Espn (espin)
- Wt (waltzer-type)
- Otog (otogelin)
- Cert1 (ceramide transporter 1)
- Bmp4 (bone morphogenetic protein 4)
- cir (circling)
- Whl (wheels)
- Pou3f4 (POU domain, class 3, transcription factor 4)
- Srrm4 (serine/arginine repetitive matrix 4)
- Slc25a13 (solute carrier family 25 (mitochondrial carrier, adenine nucleotide translocator), member 13)
- Chd7 (chromodomain helicase DNA binding protein 7)
- S1pr2 (sphingosine-1-phosphate receptor 2)
- hb (head bobber)
- Pax3 (paired box 3)
- Pou4f3 (POU domain, class 4, transcription factor 3)
- Hmx2 (H6 homeobox 2)
- Slitrk6 (SLIT and NTRK-like family, member 6)
- Kcnj10 (potassium inwardly-rectifying channel, subfamily J, member 10)
- Cacng2 (calcium channel, voltage-dependent, gamma subunit 2)
- Ntn1 (netrin 1)
- Sig (sightless)
- nv (Nijmegen waltzer)
- Dlx5 (distal-less homeobox 5)
- Eya1 (EYA transcriptional coactivator and phosphatase 1)
- Pax2 (paired box 2)
- Mafb (MAF bZIP transcription factor B)
- Igf1r (insulin-like growth factor I receptor)
- Rubie (RNA upstream of Bmp4 expressed in inner ear)
- Ntrk2 (neurotrophic tyrosine kinase, receptor, type 2)
- Fgfr2 (fibroblast growth factor receptor 2)
- Nr4a3 (nuclear receptor subfamily 4, group A, member 3)
- Crsl
- Hoxa1 (homeobox A1)
- Vangl2 (VANGL planar cell polarity 2)
- Lmo4 (LIM domain only 4)
- Lrig3 (leucine-rich repeats and immunoglobulin-like domains 3)
- Tbx10 (T-box 10)
- Grxcr1 (glutaredoxin, cysteine rich 1)
- Gata3 (GATA binding protein 3)
- Slc26a4 (solute carrier family 26, member 4)
- Bdnf (brain derived neurotrophic factor)
- pvt
- Slc12a2 (solute carrier family 12, member 2)
- Arb2a (ARB2 cotranscriptional regulator A)
- Gli3 (GLI-Kruppel family member GLI3)
- Jag1 (jagged 1)
- Hmx3 (H6 homeobox 3)
- Foxi1 (forkhead box I1)
- Naglu (alpha-N-acetylglucosaminidase (Sanfilippo disease IIIB))
